# methyl/ethyl malonyl-CoA decarboxylase activity

Organism: Rattus norvegicus
Source: Gene Ontology annotations
Aspect: molecular function
Evidence codes: IEA electronic annotation; ISO sequence orthology; ISS sequence or structural similarity

Catalysis of the reaction: (S)-methylmalonyl-CoA + H+ = CO2 + propanoyl-CoA or (2S)-ethylmalonyl-CoA + H+ = butanoyl-CoA + CO2.

Genes annotated directly (1):
- Echdc1 (ethylmalonyl-CoA decarboxylase 1): enables, IEA; ISS; ISO

Identifier: GO:0004492
Parent terms: is a carboxy-lyase activity
